PROP1 (PROP paired-like homeobox 1)
Homo sapiens, ChEA3 tissue library, lung

Content: genes co-expressed with the factor in samples of this tissue

Co-expressed genes (300):
LLNLF-136C3.1, SLC25A6P1, RP11-290L1.6, OR52E3P, RP1-142F18.2, GSTA10P, REXO1L8P, RP11-191L9.5, U40455.1, DPPA5, OR4G11P, DUSP8P2, NF1P7, MED15P6, VN1R87P, GPR45, AC008694.3, CYP1D1P, AC019178.3, DUSP8P1, PCDH8P1, ACTR3BP6, TMEM252, RP5-837O21.2, THAP12P6,
TNRC18P3, TGM6, RP11-54D18.2, RP11-417L14.1, DUX4L9, RLIMP2, RP11-333A23.2, SLC22A7, RS1, RP11-1223D19.5, POU4F2, CCDC179, PRAMEF33, GARIN1B, NLRP4, PLEKHG7, GAPDHP52, SH2D7, SPATA31D1, MEIOSIN, RP4-791K14.2, SPDYE7P, POU3F3, HAO2, UCP3,
RPL23AP35, NOXRED1, TRAF6P1, OR7E37P, LHFPL3, ENPP7, GABRA1, AC026369.1, RP11-159K7.1, AC060834.2, ANKRD20A9P, NAA11, KCNS2, PURG, PRODH2, GDF5-AS1, MTCO1P24, PHB1P9, MTND4P20, R3HDM2P2, TRDN, RBBP8P1, TUBAL3, AC026271.5, RP11-350E12.5,
FOXI2, ANKRD34A, UPP2, AC096664.1, HS3ST4, DPEP3, AFF2, SLC16A11, CDC42P6, MYO16, STAR, CHRD, MYL11, SETP22, RP11-15K19.2, DUX4, MEIG1, CCKBR, IFNL3P1, PMEL, RP1-296G17.3, GDF7, NTNG2, PFN4, GS1-309P15.4,
UCN3, LMOD2, ADAMTS18, RD3, RP11-329N22.2, GJA3, AC004019.10, TNFRSF17, OR7E148P, RP11-885B4.2, CLEC6A, KRTAP4-16, MAFA, EPHA6, DLX3, SLITRK2, GAD2, EXOC3L4, KLF15, HS3ST3B1, RP5-928E24.4, FZD10, RFX6, ARK2C, AC009487.6,
OPRL1, SUCLG2P4, ERLIN2, PCBD2, AICDA, WDR87, MDGA2, RP11-321N4.5, AC008686.1, AC112198.1, PNCK, NOVA1, RPS2P45, TBR1, CLEC12B, PROCA1, OTOA, GPR3, RIPPLY3, BCL10, RP11-252A24.2, PHACTR3, POM121L9P, RASA4B, VSX1,
FLRT1, RP11-638L3.4, ZNF837, PPIAL4G, AC004386.4, IBA57, CRB1, ANGPT4, NANOGP1, ABC7-42418200C9.1, YBX1P10, CTD-2062F14.2, ADPRHL1, FAM110D, RP13-608F4.5, PAK5, AC092638.2, KB-1980E6.2, MICA, RAB26, ADCYAP1R1, SYT12, ASIC4, CFAP251, SYCP3,
MOBP, MESP2, SKOR2, NR1H4, UBE3D, RP11-175B9.3, FOXB1, ADRB1, TMPRSS11B, GAN, FAM180B, RP11-333E13.4, ZNF969P, CRIPT, SNX18P12, DPF1, AC074141.3, AC083899.1, MIR9-1HG, ZNF492, CCL16, ATP8A2, LMNTD1, BNIP3P37, RPLP0P2,
DSTNP1, SKIDA1, FAM197Y8, VSIG8, AQR, PXYLP1, OAZ3, HINT3, VXN, TCEANC, NAIF1, SENP2, STRN3, AFMID, ZNF48, OR8B5P, DCAKD, MSX1, TEX2, ACTG1P14, FIS1, FUT2, DNAJB5P1, PSD4, CELF5,
C16orf95, KDM3B, FOXO3B, TP53AIP1, TRMT9B, STK32B, CTC-479C5.12, SORCS1, USP27X, OSTM1, TMEM41A, FIGNL2, ZNF688, INCA1, SGPL1, RP11-624J6.2, DLX6, ALG14, CSPG5, BLTP3A, EXOSC6, LASP1NB, PEAK3, TERF2, ADRB3,
NIFKP4, CDKL1, XKR6, SLC6A10P, CXXC4, RPS3AP46, EMCN, MAS1, NRG2, ZNF582, CCNDBP1, RUNX2, GXYLT2, MRO, SHLD3, DGKI, ITGAD, ZNF66, CSF2RA, JPH3, TUSC1, GNPTAB, BSN, FANCD2, CDH13,
RP11-628J14.1, PROSER3, SRARP, GRIA4, TTI2, SFI1, CCDC170, NPAS3, GCM1, PDLIM2, SCLY, TAF1D, HNF1B, RPL4P3, LMX1B, METTL27, ASGR1, RND2, CH17-64J14.4, AC002429.5, LRRC2, PHF21B, ETV3, ZNF285, RP11-822E23.6
